Organism: Drosophila melanogaster
Source: Gene Ontology annotations
Aspect: biological process
Evidence codes: TAS traceable author statement

Genes annotated directly (1):
- Uro (Urate oxidase): involved in, TAS PMID:8253272

GO term: allantoin biosynthetic process
The chemical reactions and pathways resulting in the formation of allantoin, (2,5-dioxo-4-imidazolidinyl)urea.
Identifier: GO:0019428
Synonyms: allantoin anabolism; allantoin biosynthesis; allantoin formation; allantoin synthesis
Parent terms: is a allantoin metabolic process; is a biosynthetic process
